Organism: Homo sapiens
Source: miEAA, NPInter mature

microRNAs (4):
hsa-miR-328-3p hsa-miR-96-5p hsa-miR-212-5p hsa-miR-1271-3p

microRNA set: NONHSAG037397
